Organism: Homo sapiens
Source: Probes & Drugs

Targets (8):
- PIK3R3 (phosphoinositide-3-kinase regulatory subunit 3): biochemical pActivity 6.46
- PIK3CD (phosphatidylinositol-4,5-bisphosphate 3-kinase catalytic subunit delta): inhibitor; biochemical pActivity 6.46
- PIK3CB (phosphatidylinositol-4,5-bisphosphate 3-kinase catalytic subunit beta): biochemical pActivity 5.55
- PIK3R5 (phosphoinositide-3-kinase regulatory subunit 5): biochemical pActivity 6.46
- PIK3R2 (phosphoinositide-3-kinase regulatory subunit 2): biochemical pActivity 6.46
- PIK3CG (phosphatidylinositol-4,5-bisphosphate 3-kinase catalytic subunit gamma): biochemical pActivity 6.46
- PIK3CA (phosphatidylinositol-4,5-bisphosphate 3-kinase catalytic subunit alpha): biochemical pActivity 6.46
- PIK3R1 (phosphoinositide-3-kinase regulatory subunit 1): biochemical pActivity 6.46

Compound: Roginolisib
